Set: PMC9538974-JCB 202111137 TableS3.xlsx-AD16 EX527 Up Genes GO BP-Unnamed 133
Species: Homo sapiens
Database: Enrichr library Rummagene signatures
Study: PMC9538974
Set type: gene sets mined from supplementary tables of open-access papers
Resource: https://rummagene.com/

Labelled up (21):
FBXO32 IFT172 CARD9 AUTS2 AKR1C2 NEU1 TRAPPC9 AP3B1 AKR1C1 LRP5 EIF3A AKR1C3 SPECC1 AKR1C4 HK1 MAP3K6 SLC35D2 ANKRD27 MYO18A OSBPL3 ATP8B1
